regulation of dendrite development (GO:0050773)
Mus musculus, miEAA, GO Annotations indirect mature

microRNAs (86):
mmu-let-7b-5p mmu-miR-10a-5p mmu-miR-10b-5p mmu-miR-1192 mmu-miR-124-3p mmu-miR-124-5p mmu-miR-129-1-3p mmu-miR-129-2-3p mmu-miR-133a-3p mmu-miR-136-5p mmu-miR-149-5p mmu-miR-155-5p mmu-miR-15a-5p mmu-miR-181a-5p mmu-miR-183-5p mmu-miR-1896 mmu-miR-1903 mmu-miR-190a-5p mmu-miR-1927 mmu-miR-1953 mmu-miR-19b-3p mmu-miR-1b-5p mmu-miR-204-5p mmu-miR-223-3p mmu-miR-24-3p
mmu-miR-26a-5p mmu-miR-290a-5p mmu-miR-292a-5p mmu-miR-297a-5p mmu-miR-297b-3p mmu-miR-297b-5p mmu-miR-297c-5p mmu-miR-298-5p mmu-miR-3057-3p mmu-miR-3082-5p mmu-miR-3087-3p mmu-miR-3090-3p mmu-miR-3097-5p mmu-miR-31-5p mmu-miR-3100-5p mmu-miR-324-3p mmu-miR-329-3p mmu-miR-340-5p mmu-miR-343 mmu-miR-3470b mmu-miR-3471 mmu-miR-3473c mmu-miR-34b-5p mmu-miR-3572-3p mmu-miR-362-3p
mmu-miR-384-3p mmu-miR-409-5p mmu-miR-425-5p mmu-miR-450b-3p mmu-miR-466a-3p mmu-miR-466b-3p mmu-miR-466c-3p mmu-miR-466d-3p mmu-miR-466d-5p mmu-miR-466e-3p mmu-miR-466f-3p mmu-miR-466i-3p mmu-miR-466i-5p mmu-miR-466k mmu-miR-466l-3p mmu-miR-466l-5p mmu-miR-466m-3p mmu-miR-466n-3p mmu-miR-466o-3p mmu-miR-466p-3p mmu-miR-467g mmu-miR-495-3p mmu-miR-511-5p mmu-miR-5112 mmu-miR-5113
mmu-miR-5123 mmu-miR-532-5p mmu-miR-541-5p mmu-miR-542-3p mmu-miR-582-5p mmu-miR-669m-3p mmu-miR-709 mmu-miR-758-3p mmu-miR-7b-5p mmu-miR-804 mmu-miR-9-5p
